LINC00667 (long independently transcribed non-coding RNA 667)
Homo sapiens, LncTarD

Positively regulated targets (2):
- SLC2A3 (solute carrier family 2 member 3): Esophageal cancer, ceRNA(miR-200b-3p), cell proliferation(+);cell invasion(+);cell migration(+); PMID 34313922
- IKBKB (inhibitor of nuclear factor kappa B kinase subunit beta): Nephroblastoma, ceRNA(miR-200b/c/429), cancer progression(+); PMID 32129525

Negatively regulated targets (1):
- miR-130a-3p: Hepatocellular carcinoma, sponge, cell proliferation(+);cell migration(+);cell invasion(+);; PMID 34907204
